Organism: Sus scrofa
Source: Gene Ontology annotations
Aspect: molecular function
Evidence codes: IBA biological aspect of ancestor; IEA electronic annotation

Genes annotated directly (2):
- MTOR (mechanistic target of rapamycin kinase): enables, IEA
- BRF2 (BRF2 RNA polymerase III transcription initiation factor subunit): enables, IEA

Genes annotated directly: enables, IBA (4):
BDP1, BRF1, SNAPC3, SNAPC4

GO term: RNA polymerase III type 3 promoter sequence-specific DNA binding
Binding to a sequence of DNA that is a part of a type 3 promoter that controls transcription by RNA polymerase III (Pol III). A type 3 Pol III promoter is composed of elements upstream of the transcription start site, including a TATA box. The human U6 snRNA gene has a type 3 promoter. Type 3 Pol III promoters have not been observed in S. cerevisiae.
Identifier: GO:0001006
Parent terms: is a RNA polymerase III cis-regulatory region sequence-specific DNA binding
